Transcription factor: ZNF836 (zinc finger protein 836)
Species: Homo sapiens
Database: ChEA3 tissue library, hematopoietic
Content: genes co-expressed with the factor in samples of this tissue

Co-expressed genes (300):
TRBV20-1 MSS51 ACVR2B OR2W6P ZNF681 RPL23AP23 CTC-451P13.1 AGTPBP1 AC079741.2 FLT3LG ZSCAN30 MCF2L2 RP11-883G10.1 SNUPN METTL9 CDY4P TMEM156 SUMO1P3 EIF5A2 DBF4P1 TUFT1 ZNF843 TRAV10 BEX5 MMAA
INKA2 RP11-46I8.1 PFDN5 GGT6 ZNF500 HSP90AB4P P2RY10 HIC2 RP11-567O18.1 SMIM11B NOS1 EEF2KMT CLYBL CATSPERG ANKRD45 KCP ANKRD44 COX7B RP11-166B2.1 CTRC OR9Q1 SLC25A45 SNW1 RP11-464D20.2 KDM6A
TCF23 CATSPERB SLC24A2 ZBTB8B ATP6V0D2 OSTM1 RAB3B SPMIP11 YWHAQP5 TRMT9B CAMK2B C3orf70 MFHAS1 RGS9 TMC7 HAMP PKD1L2 AL356053.1 CPAMD8 KIAA1210 CLN3 TINAGL1 TMEM87A GLB1L3 ZNF287
FAM234B OPRD1 WWP1 TMEM120B AARD TRBJ2-5 RP11-69I13.1 DMWD CYP1A2 RP11-175B9.3 SSTR2 TRIM73 FRG2 LPCAT2BP HMGB1P39 C1GALT1P3 CTB-167G5.6 OR7E24 BMPR1A SHH ZNF483 UPP1 GARIN6 SLC9B1P1 F2RL2
BCDIN3D SCIN IZUMO1 RP11-617J18.1 SUMO1P2 CCR4 CHST6 SLITRK2 ZBED5 RAB5A SHISAL2A LRRC37A9P NPFFR1 USP9YP17 AC010086.5 FAABTP RPL35AP18 RP11-356K22.1 UBA52P9 RP11-684B20.1 ZDHHC20P3 RPL6P5 LRTM1 FER1L4 ADAM29
RP11-163O19.1 RP11-432M8.3 OR5M9 PCDHB11 OR5M10 TRIM53BP AC114755.2 RP11-74M13.3 MCRIP2P2 OR4A3P AGGF1P6 RAB11AP1 RP11-432M8.2 ARSF HSFY6P USP9YP18 RP11-513O17.1 TRAPPC2P2 AC013403.13 AC006499.3 RP11-843B15.1 AC006989.2 TSPAN10 RBMY1A3P KRTAP4-8
ZNF652P1 SUMO2P5 MGAT2P2 IFT22 TMEM213 TLCD2 DMC1 OR10G4 FAM221A MOGAT3 CTHRC1P1 AC064853.3 ZDHHC20P4 CTB-88F18.4 RP11-342F21.1 CHST5 PCDHB1 RARRES2P10 THAP12P5 RP11-701P16.3 ZNF554 AC012078.2 PRNT OFD1P5Y RP4-614C10.5
AC005740.4 RP11-413N13.1 RP11-386B1.1 AC008132.13 SLC9A7 JOSD1 ATF1P1 PPP1R2P5 SLC1A6 HMGN2P46 ZNF774 CCL16 OR2AF1P ARHGAP42P2 ATP10B PCDHA4 STMND1 C8orf34 HMGB3P23 PHLPP2 RPLP0P2 FARSBP1 RP11-15D14.2 PTK6 BCL2L15
RAC1P8 TSGA13 DENND2A GAREM2 SLC4A5 CA5A HSCB MARVELD3 ZNF716 RP1-202I21.3 RP11-564H18.1 RP11-507A3.1 TSPY18P TSPY19P AC087499.8 AP000351.4 AC006335.10 FXYD6P3 RP11-627K11.5 RP11-529J17.5 AC005042.1 AC006499.9 AC007322.5 AC008622.1 AC008641.1
AC011380.1 AC012363.1 AC016734.1 AC018902.1 AC022210.1 AC026449.1 AC055866.1 AC069499.1 AC073130.2 AC091304.1 AC098784.1 AC104581.1 AC105009.1 AC126407.1 AL049872.1 AL138751.1 AL158839.1 AL356135.1 AP001888.1 CR759815.1 CR847794.1 CT476828.15 CT476828.7 CT476828.8 CTD-2031P19.4
GU182354.5 GU182358.3 HCG19P IGHD1-1 IGHD1-14 IGHD1-20 IGHD1-26 IGHD1-7 IGHD1OR15-1A IGHD1OR15-1B IGHD2-21 IGHD4-11 IGHD4-17 IGHD4-23 IGHD4-4 IGHD4OR15-4A IGHD4OR15-4B IGHD5-12 IGHD5-18 IGHD5-24 IGHD5-5 IGHD5OR15-5A IGHD5OR15-5B IGHD6-13 IGHD6-19
IGHD6-25 IGHD6-6 IGHD7-27 IGHV1OR16-2 IGHVIII-22-2 KRT18P53 NMTRS-TGA3-1 RP1-66C13.2 RP11-145M9.2 RP11-157B13.10 RP11-23E10.5 RP11-324E6.8 RP11-395E19.5 RP11-432M8.4 RP11-435I10.6 RP11-467N20.8 RP11-552E4.4 RP6-166C19.17 RP6-166C19.18 RP6-166C19.20 RP6-166C19.23 RPL41P5 TRBD1 TRDD1 TRDD2
